GO term: regulation of skeletal muscle cell differentiation
Species: Xenopus tropicalis
Database: Gene Ontology annotations
Description: Any process that modulates the frequency, rate or extent of skeletal muscle cell differentiation.
Identifier: GO:2001014
Parent terms: is a regulation of cell differentiation
Regulates: regulates skeletal muscle cell differentiation
Child terms with annotated genes: regulation of skeletal muscle fiber differentiation (1); positive regulation of skeletal muscle cell differentiation (1)
Aspect: biological process
Evidence codes: ISS sequence or structural similarity

Genes annotated directly (1):
- uqcc2 (ubiquinol-cytochrome c reductase complex assembly factor 2): acts upstream of or within, ISS

Further genes annotated to more specific terms (1):
- rbm24 (RNA binding motif protein 24)
